Set: MP_ABNORMAL_EXCITATORY_POSTSYNAPTIC_CURRENTS
Species: Mus musculus
Database: MSigDB 2026.2.Mm, Mammalian Phenotype Ontology
Description: any anomaly in the size or duration of currents detected in postsynaptic cells when an excitatory impulse arrives at the synapse causing depolarization
Exact source: MP:0002910

Members (121):
- Eif4ebp2 (eukaryotic translation initiation factor 4E binding protein 2)
- Cadps (Ca2+-dependent secretion activator)
- Dscaml1 (DS cell adhesion molecule like 1)
- C1qa (complement component 1, q subcomponent, alpha polypeptide)
- Cplx1 (complexin 1)
- Rimbp2 (RIMS binding protein 2)
- Scn2a (sodium channel, voltage-gated, type II, alpha)
- Dner (delta/notch-like EGF repeat containing)
- Nlgn3 (neuroligin 3)
- Ank3 (ankyrin 3, epithelial)
- Grm7 (glutamate receptor, metabotropic 7)
- Elfn1 (leucine rich repeat and fibronectin type III, extracellular 1)
- Gprasp2 (G protein-coupled receptor associated sorting protein 2)
- Mapk8ip2 (mitogen-activated protein kinase 8 interacting protein 2)
- Lrfn2 (leucine rich repeat and fibronectin type III domain containing 2)
- Gabbr1 (gamma-aminobutyric acid type B receptor subunit 1)
- Grm1 (glutamate receptor, metabotropic 1)
- Ppp1r9a (protein phosphatase 1, regulatory subunit 9A)
- Unc13a (unc-13 homolog A)
- Snap91 (synaptosomal-associated protein 91)
- Dlgap4 (DLG associated protein 4)
- Slc17a7 (solute carrier family 17 (sodium-dependent inorganic phosphate cotransporter), member 7)
- Inpp4a (inositol polyphosphate-4-phosphatase, type I)
- Tyrobp (TYRO protein tyrosine kinase binding protein)
- Neto1 (neuropilin (NRP) and tolloid (TLL)-like 1)
- Lrrtm3 (leucine rich repeat transmembrane neuronal 3)
- Shisa7 (shisa family member 7)
- Cspg5 (chondroitin sulfate proteoglycan 5)
- Grik5 (glutamate receptor, ionotropic, kainate 5 (gamma 2))
- Bex3 (brain expressed X-linked 3)
- Nrg1 (neuregulin 1)
- Rab3gap1 (RAB3 GTPase activating protein subunit 1)
- Clstn1 (calsyntenin 1)
- Frmd5 (FERM domain containing 5)
- App (amyloid beta precursor protein)
- Shisa9 (shisa family member 9)
- Nbea (neurobeachin)
- Camk2a (calcium/calmodulin-dependent protein kinase II alpha)
- Srr (serine racemase)
- Ip6k1 (inositol hexaphosphate kinase 1)
- Lypd1 (Ly6/Plaur domain containing 1)
- Sptbn2 (spectrin beta, non-erythrocytic 2)
- Dgkg (diacylglycerol kinase, gamma)
- Cacng8 (calcium channel, voltage-dependent, gamma subunit 8)
- Ajap1 (adherens junction associated protein 1)
- Thrb (thyroid hormone receptor beta)
- Pfn2 (profilin 2)
- Kalrn (kalirin, RhoGEF kinase)
- Pacsin1 (protein kinase C and casein kinase substrate in neurons 1)
- Cacng2 (calcium channel, voltage-dependent, gamma subunit 2)
- Grid2 (glutamate receptor, ionotropic, delta 2)
- Pogz (pogo transposable element with ZNF domain)
- Nedd4 (neural precursor cell expressed, developmentally down-regulated 4)
- Zdhhc7 (zinc finger, DHHC domain containing 7)
- Lhx5as1 (LIM homeobox 5, antisense 1)
- Slc1a3 (solute carrier family 1 (glial high affinity glutamate transporter), member 3)
- Drd2 (dopamine receptor D2)
- Adora1 (adenosine A1 receptor)
- Gpr88 (G-protein coupled receptor 88)
- Syn3 (synapsin III)
- Gsg1l (GSG1-like)
- Ccdc88a (coiled coil domain containing 88A)
- Scamp5 (secretory carrier membrane protein 5)
- Grik4 (glutamate receptor, ionotropic, kainate 4)
- Fgf13 (fibroblast growth factor 13)
- Pianp (PILR alpha associated neural protein)
- Rims1 (regulating synaptic membrane exocytosis 1)
- Slc17a6 (solute carrier family 17 (sodium-dependent inorganic phosphate cotransporter), member 6)
- Trpc3 (transient receptor potential cation channel, subfamily C, member 3)
- Slc29a1 (solute carrier family 29 (nucleoside transporters), member 1)
- Cdc42ep4 (CDC42 effector protein 4)
- Pclo (piccolo (presynaptic cytomatrix protein))
- Serpine2 (serine (or cysteine) peptidase inhibitor, clade E, member 2)
- Grin2c (glutamate receptor, ionotropic, NMDA2C (epsilon 3))
- Prrt2 (proline-rich transmembrane protein 2)
- Gdi1 (GDP dissociation inhibitor 1)
- Grm6 (glutamate receptor, metabotropic 6)
- Plcb1 (phospholipase C, beta 1)
- Cltb (clathrin light chain B)
- Lzts1 (leucine zipper, putative tumor suppressor 1)
- Gabbr2 (gamma-aminobutyric acid type B receptor subunit 2)
- Igsf11 (immunoglobulin superfamily, member 11)
- Prkcg (protein kinase C, gamma)
- Rora (RAR-related orphan receptor alpha)
- Camk4 (calcium/calmodulin-dependent protein kinase IV)
- Calca (calcitonin/calcitonin-related polypeptide, alpha)
- Shank3 (SH3 and multiple ankyrin repeat domains 3)
- Cc2d1a (coiled-coil and C2 domain containing 1A)
- Sez6 (seizure related gene 6)
- Dlg2 (discs large MAGUK scaffold protein 2)
- Lrrk2 (leucine-rich repeat kinase 2)
- Trpc4 (transient receptor potential cation channel, subfamily C, member 4)
- Mir501 (microRNA 501)
- Grin2a (glutamate receptor, ionotropic, NMDA2A (epsilon 1))
- Clcn3 (chloride channel, voltage-sensitive 3)
- Rps23rg1 (ribosomal protein S23, retrogene 1)
- Trpc5 (transient receptor potential cation channel, subfamily C, member 5)
- Lrrc4b (leucine rich repeat containing 4B)
- Tbr1 (T-box brain transcription factor 1)
- S1pr2 (sphingosine-1-phosphate receptor 2)
- Gpr158 (G protein-coupled receptor 158)
- Cckbr (cholecystokinin B receptor)
- Gabrb3 (GABRB3, gamma-aminobutyric acid type A receptor subunit beta 3)
- Chrna2 (cholinergic receptor nicotinic alpha 2 subunit)
- Madd (MAP-kinase activating death domain)
- Nrxn1 (neurexin I)
- Cacna1a (calcium channel, voltage-dependent, P/Q type, alpha 1A subunit)
- Syt2 (synaptotagmin II)
- Rps6ka3 (ribosomal protein S6 kinase A3)
- Dagla (diacylglycerol lipase, alpha)
- Tmem108 (transmembrane protein 108)
- Dlg3 (discs large MAGUK scaffold protein 3)
- Itpr1 (inositol 1,4,5-trisphosphate receptor 1)
- Stx1b (syntaxin 1B)
- Eps8 (EGFR pathway substrate 8)
- Adcy1 (adenylate cyclase 1)
- Clta (clathrin light chain A)
- Mecp2 (methyl CpG binding protein 2)
- Begain (brain-enriched guanylate kinase-associated)
- Cbln1 (cerebellin 1 precursor protein)
- Syt1 (synaptotagmin I)
